Complement and coagulation cascades
Homo sapiens, Harmonizome dataset WikiPathways Pathways 2024

Link: https://www.wikipathways.org/pathways/WP558.html
Set type: pathway
Association: protein-pathway associations from curated pathways
Measurement: association by literature curation

Genes (58):
BDKRB1 C1QA C1QB C1QC C1R C1S C2 C3 C3AR1 C4B C5AR1 C6 C7 C8G C9 CD46 CD55 CFB CFD CFH CFI CLTC CLU CPB2 CR1
CR2 F10 F12 F13B F2 F2R F3 F5 F7 F8 F9 FGB KLKB1 KNG1 LMAN1 MASP1 MASP2 PLAT PLAU PLAUR PLG PROC PROS1 SERPINA1 SERPINA5
SERPINC1 SERPIND1 SERPINE1 SERPINF2 SERPING1 TFPI THBD VWF
